negative regulation of translation in response to oxidative stress
Rattus norvegicus, Gene Ontology annotations

Any process that stops, prevents, or reduces the frequency, rate or extent of translation as a result of oxidative stress, a state often resulting from exposure to high levels of reactive oxygen species, e.g. superoxide anions, hydrogen peroxide (H2O2), and hydroxyl radicals.

Identifier: GO:0032938
Parent terms: is a negative regulation of translational initiation in response to stress; is a regulation of translation in response to oxidative stress; is a regulation of translational initiation in response to stress
Aspect: biological process
Evidence codes: ISO sequence orthology

Genes annotated directly (1):
- Pml (PML nuclear body scaffold): involved in, ISO
